Relations of Homo sapiens KRT12 in curated interaction databases, through Pathway Commons

KRT12 interacts with CRK (BioGRID) [PMID 19380743]; CYLD (BioGRID) [PMID 27591049]; NUPR1 (BioGRID) [PMID 32780723]; TRAF6 (BioGRID) [PMID 27507811]; UCHL5 (BioGRID) [PMID 21800051].